HIVEP1_TARGET_GENES
Homo sapiens, MSigDB 2026.2.Hs, GTRD transcription factor targets

Genes containing one or more binding sites for UniProt:P15822 (HIVEP1) in their promoter regions (TSS -1000,+100 bp) as identified by GTRD version 20.06 ChIP-seq harmonization.

Publication: PMID 30445619
Exact source: P15822

Members (5):
RNU5D-1, RNU5E-4P, LINC03134, USP30, RNU5E-6P
